# Regulation of lipid metabolism by Peroxisome proliferator-activated receptor alpha (PPARalpha)

Organism: Homo sapiens
Source: Harmonizome dataset Reactome Pathways
Set type: pathway
Association: protein-pathway associations from curated pathways
Measurement: association by literature curation

Genes (114):
ABCA1 ABCB4 ACADM ACOX1 ACSL1 AGT ALAS1 ANGPTL4 ANKRD1 APOA1 APOA2 APOA5 BMAL1 CARM1 CCN2 CCNC CD36 CDK19 CDK8 CHD9 CLOCK CPT1A CPT2 CREBBP CYP1A1
CYP4A11 CYP7A1 EP300 ESRRA FABP1 FADS1 FDFT1 FHL2 G0S2 GLIPR1 GRHL1 HDAC3 HELZ2 HMGCR HMGCS1 HMGCS2 ME1 MED1 MED10 MED11 MED12 MED13 MED13L MED14 MED15
MED16 MED17 MED18 MED19 MED20 MED21 MED22 MED23 MED24 MED25 MED26 MED27 MED29 MED30 MED31 MED4 MED6 MED7 MED8 MED9 NCOA1 NCOA2 NCOA3 NCOA6 NCOR1
NCOR2 NFYA NFYB NFYC NPAS2 NR1D1 NR1H4 NRF1 PEX11A PLIN2 PPARA PPARG PPARGC1A PPARGC1B RGL1 RORA RXRA SIN3A SIN3B SLC27A1 SMARCD3 SP1 SREBF1 SREBF2 SULT2A1
TBL1X TBL1XR1 TEAD1 TEAD2 TEAD3 TEAD4 TGS1 TIAM2 TNFRSF21 TRIB3 TXNRD1 UGT1A9 WWTR1 YAP1

Link: http://www.reactome.org/PathwayBrowser/#/R-HSA-400206
